Organism: Nakaseomyces glabratus CBS 138
Source: Candida Genome Database phenotype annotations

Genes whose perturbation gives this phenotype (19):
- ADA2 (chromatin-binding transcription regulator ADA2): null, homozygous diploid, classical genetics PMID:29311082
- ANP1 (Anp1p): null, haploid, classical genetics PMID:23720756
- BRE1 (E3 ubiquitin-protein ligase BRE1): null, haploid, classical genetics PMID:40850399
- CNA1: null, haploid, classical genetics PMID:22690377
- CNB1 (calcineurin regulatory subunit B): null, haploid, classical genetics PMID:22690377
- CRZ1 (DNA-binding transcription factor CRZ1): null, haploid, classical genetics PMID:22690377
- ERG6 (sterol 24-C-methyltransferase): null, haploid, classical genetics PMID:36047961
- KEX2 (kexin KEX2): null, haploid, classical genetics PMID:11580846
- NGK1 (hexokinase): overexpression, haploid, classical genetics, After 1 day on medium containing GlcNAc PMID:41769087
- PPR1 (Ppr1p): null, haploid, classical genetics PMID:24657903
- RAD6 (E2 ubiquitin-conjugating protein RAD6): null, haploid, classical genetics PMID:40850399
- SGF11 (SAGA histone acetyltransferase complex subunit SGF11): null, haploid, classical genetics PMID:37844959
- STE20 (mitogen-activated protein kinase kinase kinase kinase STE20): null, haploid, classical genetics PMID:15164359
- SUS1 (Sus1p): null, haploid, classical genetics PMID:37844959
- TPS2 (trehalose-phosphatase TPS2): null, haploid, classical genetics PMID:39853120
- UBP10 (ubiquitin-specific protease UBP10): null, haploid, classical genetics PMID:41481127
- UBP8 (ubiquitin-specific protease UBP8): null, haploid, classical genetics PMID:37844959
- VPS15 (ubiquitin-binding serine/threonine protein kinase VPS15): null, haploid, classical genetics PMID:25223215
- VPS34 (phosphatidylinositol 3-kinase VPS34): null, haploid, classical genetics PMID:25223215

Phenotype: resistance to chemicals: decreased (sodium dodecyl sulfate)
Parent terms: is a resistance to chemicals: decreased
